positive regulation of defense response to virus by host
Danio rerio, Gene Ontology annotations

Any host process that results in the promotion of antiviral immune response mechanisms, thereby limiting viral replication.

Identifier: GO:0002230
Synonyms: positive regulation of antiviral response by host; up regulation of antiviral response by host; up-regulation of antiviral response by host; upregulation of antiviral response by host
Parent terms: is a regulation of defense response to virus by host
Aspect: biological process
Evidence codes: IBA biological aspect of ancestor; IDA direct assay; IEA electronic annotation; IMP mutant phenotype

Genes annotated directly (4):
- mavs (mitochondrial antiviral signaling protein): involved in, IEA
- bmp8a (bone morphogenetic protein 8a): acts upstream of or within, IMP PMID:33750893
- cgasa (cyclic GMP-AMP synthase a): involved in, IBA
- sting1 (stimulator of interferon response cGAMP interactor 1): acts upstream of or within, IDA PMID:23091644
